Organism: Mus musculus
Source: miEAA, GO Annotations indirect mature

microRNAs (12):
- mmu-miR-467f
- mmu-miR-297b-3p
- mmu-miR-410-3p
- mmu-miR-466e-3p
- mmu-miR-467g
- mmu-miR-344e-3p
- mmu-miR-669m-3p
- mmu-miR-344d-3p
- mmu-miR-466a-3p
- mmu-miR-543-3p
- mmu-miR-466d-3p
- mmu-miR-466n-3p

microRNA set: cytokine precursor processing (GO:0140447)
